histone deacetylation (GO:0016575)
Caenorhabditis elegans, WormEnrichr library GO Biological Process AutoRIF Predicted zscore

Set type: genes predicted for the term from their co-expression with genes already linked to it

Genes (200):
adr-1, afd-1, ain-2, alg-2, arf-1, arrd-4, asd-1, atf-6, atg-2, attf-2, atz-1, bath-38, bath-9, baz-2, bet-2, bra-1, C01G6.3, C05D9.7, C06A6.2, C06B8.7, C06E1.1, C07D10.5, C08F1.10, C09E7.4, C16H3.3,
C17E4.20, C34F6.9, C35E7.5, C39B5.2, C40A11.2, C40A11.4, C52B9.8, C56E6.2, cam-1, cbp-1, cdc-14, cdc-25.2, cdh-4, cdl-1, cdt-1, cec-5, cec-8, ced-11, ceh-20, ceh-58, ceh-86, cfz-2, chd-3, chd-7, chdp-1,
cht-1, citk-1, cnt-2, coh-1, cst-1, cyd-1, dhhc-1, die-1, din-1, dpy-21, dpy-22, dpy-27, dsh-1, E02D9.1, ebax-1, EEED8.15, efn-4, elof-1, epc-1, epg-2, epg-7, epn-1, eya-1, F09C8.2, F13C5.2,
F20C5.6, F33E2.5, F33H2.3, F44F1.6, F46H5.4, F48F7.6, F52D10.2, F52G3.1, F53B3.5, F53G2.1, F54D5.5, F58H1.5, F59C12.3, faxc-1, fbxb-88, fbxc-40, fbxc-51, flcn-1, fox-1, gei-4, gldi-4, H28G03.2, ham-3, hcp-6, hel-1,
hil-2, hil-3, his-72, hlh-14, hlh-2, hmg-1.1, hmg-1.2, hmg-11, hpk-1, hrpa-1, htz-1, igcm-3, inx-2, inx-3, K04B12.2, K07E3.2, kal-1, kin-32, lbp-1, ldb-1, let-19, let-418, let-526, lgg-1, lido-9,
lin-66, lmp-1, lnp-1, lron-11, lsy-12, lsy-2, lsy-22, M02D8.3, mab-20, mbk-2, mec-8, mig-2, mig-38, mnp-1, nono-1, nova-1, nra-3, nrd-1, nrde-3, nsy-1, pbrm-1, pha-4, pix-1, pkn-1, pqn-21,
pqn-53, pxd-1, R02D5.1, R10E4.1, R11G1.7, rsp-2, rsp-6, sax-3, sdc-1, sdn-1, sex-1, skr-21, sms-2, sop-2, sor-1, sorf-1, spat-3, sto-1, swan-1, swan-2, swsn-1, swsn-4, swsn-7, syd-2, sys-1,
T05H10.4, T05H4.11, T09B4.5, T22B7.4, T23C6.4, T23F11.4, T24B8.3, T26C12.3, T28F4.1, tam-1, ten-1, top-1, tres-1, tsp-21, ubc-3, unc-37, unc-62, unc-84, Y49A10A.2, Y71A12B.18, Y82E9BR.1, Y82E9BR.17, ZK1053.4, ZK484.3, ztf-11
